UQCR10 (Homo sapiens): relations recorded in curated interaction databases

UQCR10 interacts with ABCB10 (BioGRID) [PMID 33961781]; AGR2 (BioGRID) [PMID 30575818]; BCAR1 (BioGRID) [PMID 33001583]; C15orf48 (BioGRID) [PMID 27499296]; CCNF (BioGRID) [PMID 36114006]; CFTR (IntAct) [PMID 36012204]; CLPP (IntAct/BioGRID) [PMID 26058080]; COX6B1 (BioGRID) [PMID 33961781]; COX7A2L (BioGRID) [PMID 33961781]; CYC1 (BioGRID) [PMID 26186194, 33961781]; CYSTM1 (BioGRID) [PMID 22939629]; DDRGK1 (BioGRID) [PMID 32807901]; E2F4 (BioGRID) [PMID 35253629]; EGLN3 (BioGRID) [PMID 26972000]; ERBB3 (BioGRID) [PMID 26186194]; FOXA1 (BioGRID) [PMID 30572598]; GPM6A (BioGRID) [PMID 26186194]; HNF4A (BIND) [PMID 14988562]; HNRNPM (BioGRID) [PMID 22939629]; KPNB1 (IntAct/BioGRID) [PMID 26496610]; LRRK2 (IntAct/BioGRID) [PMID 31046837]; MAPT (IntAct) [PMID 35063084]; MAX (BIND) [PMID 12808131]; MOV10 (BioGRID) [PMID 22658674, 22939629]; MT-CYB (BioGRID) [PMID 33961781].
UQCR10 interacts with MYC (BIND) [PMID 12808131]; MYLK2 (IntAct/BioGRID) [PMID 31980649]; NDUFA11 (IntAct/BioGRID) [PMID 24344204]; NDUFA9 (IntAct/BioGRID) [PMID 24344204]; NDUFS3 (BioGRID) [PMID 27499296]; NR2C2 (BioGRID) [PMID 30463901]; NRP1 (BioGRID) [PMID 34709727]; OLFML3 (IntAct/BioGRID) [PMID 30021884]; PEX19 (BioGRID) [PMID 26186194]; PRC1 (BioGRID) [PMID 31586073]; PTGES2 (BioGRID) [PMID 33961781]; RAB11A (BioGRID) [PMID 22939629]; RALB (IntAct/BioGRID) [PMID 31980649]; RIGI (BioGRID) [PMID 32513696]; RYBP (IntAct) [PMID 34316702]; S100A4 (IntAct/BioGRID) [PMID 26496610]; TAF1 (BIND) [PMID 12808131]; TAX1BP1 (BioGRID) [PMID 33545068]; TIMMDC1 (IntAct/BioGRID) [PMID 24344204]; TMED10 (BioGRID) [PMID 33961781]; TRIM67 (BioGRID) [PMID 36215168]; TSPAN6 (BioGRID) [PMID 33961781]; UFL1 (BioGRID) [PMID 32807901]; UQCRB (IntAct/BioGRID) [PMID 19688755, 26186194, 33961781]; UQCRC1 (IntAct/BioGRID) [PMID 19688755, 33961781].
UQCR10 interacts with UQCRC2 (IntAct/BioGRID) [PMID 19688755, 33961781]; UQCRFS1 (IntAct/BioGRID) [PMID 19688755, 33961781]; UQCRH (BioGRID) [PMID 33961781]; UQCRQ (IntAct/BioGRID) [PMID 19688755, 33961781]; VIRMA (BioGRID) [PMID 29507755].
UQCR10 is affected by Fe2S2 iron-sulfur cluster (IntAct) [PMID 10066163, 14681455, 16937356, 28844695].
UQCR10 is in a complex with CYC1 (IntAct) [PMID 10066163, 14681455, 16937356, 28844695]; MT-CYB (IntAct) [PMID 10066163, 14681455, 16937356, 28844695]; UQCR11 (IntAct) [PMID 10066163, 14681455, 16937356, 28844695]; UQCRB (IntAct) [PMID 10066163, 14681455, 16937356, 28844695]; UQCRC1 (IntAct) [PMID 10066163, 14681455, 16937356, 28844695]; UQCRC2 (IntAct) [PMID 10066163, 14681455, 16937356, 28844695]; UQCRH (IntAct) [PMID 10066163, 14681455, 16937356, 28844695]; UQCRQ (IntAct) [PMID 10066163, 14681455, 16937356, 28844695].